regulation of protein sumoylation
Arabidopsis thaliana, Gene Ontology annotations

Any process that modulates the frequency, rate or extent of the addition of SUMO groups to a protein.

Identifier: GO:0033233
Synonyms: regulation of sumoylation
Parent terms: is a regulation of protein modification by small protein conjugation or removal
Regulates: regulates protein sumoylation
Child terms with annotated genes: negative regulation of protein sumoylation (1)
Aspect: biological process
Evidence codes: IGI genetic interaction

Genes annotated directly (1):
- VPS26A (vacuolar protein sorting 26A): involved in, IGI with AT3G25910 PMID:40286281

Further genes annotated to more specific terms (1):
- NUA (nuclear pore anchor)
